uroporphyrinogen-III synthase activity
Sus scrofa, Gene Ontology annotations

Catalysis of the reaction: hydroxymethylbilane = H2O + uroporphyrinogen III.

Identifier: GO:0004852
Parent terms: is a hydro-lyase activity
Aspect: molecular function
Evidence codes: IEA electronic annotation

Genes annotated directly (1):
- UROS (uroporphyrinogen III synthase): enables, IEA
